Organism: Caenorhabditis elegans
Source: Alliance of Genome Resources curated wild-type expression

Genes expressed here (1):
- pha-4 (Defective pharyngeal development protein 4): (Nematoda Life Stage, in situ reporter) PMID:31525188

Structure: arc post VL
Embryonic cell of pedigree ABalpaappap, interface between pharynx and hypodermis, form anterior part of the buccal cavity.
Identifier: WBbt:0004568
Synonyms: ABalpaappap
Parent terms: is a posterior arcade cell; is a embryonic cell
